peroxisomal membrane
Canis lupus familiaris, Gene Ontology annotations

The lipid bilayer surrounding a peroxisome.

Identifier: GO:0005778
Synonyms: peroxisome membrane
Parent terms: is a microbody membrane; part of peroxisome
Aspect: cellular component
Evidence codes: IBA biological aspect of ancestor; IEA electronic annotation

Genes annotated directly (4):
- ABCD2 (ATP binding cassette subfamily D member 2): is active in, IBA; IEA | located in, IEA
- PEX10 (peroxisomal biogenesis factor 10): is active in, IBA; IEA | located in, IEA
- PEX6 (peroxisomal biogenesis factor 6): is active in, IBA; IEA | located in, IEA
- TMEM135 (transmembrane protein 135): is active in, IEA

Genes annotated directly: is active in, IBA | located in, IEA (17):
A0A8I3P6Z7, ABCD1, ABCD3, ABCD4, FAR2, GNPAT, LOC119869278, PEX1, PEX11A, PEX11G, PEX12, PEX13, PEX14, PEX19, PEX2, PEX3, SLC25A17

Genes annotated directly: located in, IEA (20):
- FAR1 (fatty acyl-CoA reductase 1)
- FIS1 (fission, mitochondrial 1)
- HMGCR (3-hydroxy-3-methylglutaryl-CoA reductase)
- SYT7 (synaptotagmin 7)
- PEX5 (peroxisomal biogenesis factor 5)
- PEX11B (peroxisomal biogenesis factor 11 beta)
- MAVS (mitochondrial antiviral signaling protein)
- TRIM37 (tripartite motif containing 37)
- TMEM35A (transmembrane protein 35A)
- SLC27A2 (solute carrier family 27 member 2)
- DECR2 (2,4-dienoyl-CoA reductase 2)
- PNPLA8 (patatin like phospholipase domain containing 8)
- PEX5L (peroxisomal biogenesis factor 5 like)
- ACBD5 (acyl-CoA binding domain containing 5)
- ATAD1 (ATPase family AAA domain containing 1)
- DHRS7B (dehydrogenase/reductase 7B)
- CAT (catalase)
- PEX16 (peroxisomal biogenesis factor 16)
- NBR1 (NBR1 autophagy cargo receptor)
- PJVK (pejvakin)
